Gene list: multiple anchor cells WBPhenotype:0001586
Species: Caenorhabditis elegans
Database: WormEnrichr library Phenotypes WormBase 2018
Set type: genes associated with a phenotype

Genes (24):
- hlh-2 (Helix-loop-helix protein hlh-2)
- gon-16
- Y65B4BL.6 ((Na+)-NQR maturation NqrM)
- sys-1 (Beta-catenin homolog sys-1)
- gon-15
- mdt-29 (Mediator of RNA polymerase II transcription subunit 29)
- ceh-20 (Homeobox protein ceh-20)
- sel-7 (Putative transcription factor sel-7)
- cki-1 (Cyclin-dependent kinase inhibitor 1)
- ceh-22 (Homeobox domain-containing protein;Homeobox protein ceh-22)
- 3R5.2 (pseudo)
- lag-2 (Protein lag-2)
- wrm-1 (Armadillo repeat-containing protein wrm-1)
- gon-14 (HAT C-terminal dimerization domain-containing protein)
- lin-12 (lin-12/Notch intracellular domain)
- Y48G8AL.15 (nucleoside-diphosphate kinase)
- pop-1 (Protein pop-1)
- lin-17 (Frizzled-4)
- dsh-2 (DiSHevelled related)
- adm-4 (Disintegrin and metalloproteinase domain-containing protein 17 homolog)
- tir-1 (ADP-ribosyl cyclase/cyclic ADP-ribose hydrolase;NAD(+) hydrolase tir-1;Sterile alpha and TIR motif-containing protein 1)
- ehn-2
- egl-43 (Zinc finger protein egl-43)
- mab-5 (Homeobox protein mab-5)
